GO term: peptidyl-dipeptidase activity
Species: Macaca mulatta
Database: Gene Ontology annotations
Description: Catalysis of the release of C-terminal dipeptides from a polypeptide chain.
Identifier: GO:0008241
Parent terms: is a exopeptidase activity
Aspect: molecular function
Evidence codes: IBA biological aspect of ancestor; IEA electronic annotation

Genes annotated directly (3):
- ACE (angiotensin I converting enzyme): enables, IBA; IEA
- ACE2 (angiotensin converting enzyme 2): enables, IEA
- DCAF7 (DDB1 and CUL4 associated factor 7): enables, IEA
